Organism: Homo sapiens
Source: Gene Ontology annotations
Aspect: cellular component
Evidence codes: IDA direct assay

Genes annotated directly (1):
- FBXO7 (F-box protein 7): located in, IDA (part of substantia nigra; part of locus ceruleus) PMID:23656991

GO term: Lewy neurite
Elongated neuronal process, often with side branches and more than one branching point, described in brains of patients with Parkinson's disease. Lewy neurites stain positively for ubiquitin in brainstem and forebrain regions affected in Parkinson's disease.
Identifier: GO:0097462
Parent terms: is a neuron projection
